# HOXC11 (homeobox C11)

Organism: Homo sapiens
Source: ChEA3 tissue library, pancreas
Content: genes co-expressed with the factor in samples of this tissue

Co-expressed genes (300):
HOXC10 TIMM50 HOXC13 AKT2 HMX3 PAF1 PSMC4 MED29 HOXC12 SUPT5H HHIPL2 FBL HMX2 CYB5R2 BARX1 FOXO1B CARD18 TMEM278 RP11-126O22.1 DDX43 TBX1 ESX1 CEND1 PRR35 FAM43A
FBXO27 AVPR2 PRAME DDIAS CGAS RP11-125H8.1 RPS16 SAMD4B SLC35F2 VAX1 TPX2 TRIM6 H3P4 OOEP CTB-14A14.2 ZNHIT6 FBXO17 ACP7 CEP55 UBE2S PABIR2 ATP8B3 KCTD5 ZNF780B NFKBIB
KCNQ5 ARHGAP11A EIF3K RP11-146E13.5 RP1-302G2.5 RP11-501C14.7 EID2 DRAP1 CIMAP1D HTR1B MELK SATB2 DLL3 HOXC6 MRGBP RACGAP1 RGS20 ELOVL2 RRM2 ATF5 CTPS1 MYBL1 MICB KHSRPP1 RUMY2
EIF3B CDCA5 CIP2A KIF4A POLR1E INHBB PAX2 RP11-561N12.5 PITX3 ABCC1 NXN FHL2 KIF23 KIF25 NRIP3 MAP3K10 RP11-71B7.1 GNA12 NTSR1 ANLN RBM24 CBX3 PXN ADORA2B B4GALNT1
U2AF2 ACOT12 DLX2 MCOLN2 RP11-126O22.11 RP11-126O22.2 MGAT5B C1QTNF12 RP11-126O22.9 TP53TG3B PRC1 CLTA HJURP MRPS12 RP11-834C11.12 HOXB7 PLEKHG2 RP11-55J15.2 CCNP SPAG5 RUMY4 CABYR PPP1R14A BIRC5 OVOL3
SGO2 ZNF878 BUB1 RPS6P8 BUB1B LRFN1 RRS1 FZD9 CCDC137 OTUB2 MT1L SLC10A4 CENPI SPDL1 GINS1 PHLDA2 OR2AG2 DPY19L2P1 GRHPR MFGE8 DYRK1B RP11-561N12.6 CCT6A EEPD1 KREMEN2
BTG4 RP11-126O22.8 HERC4 ALYREF AC005077.14 CEP20 ANKRD63 UBE2M LA16C-60H5.7 ERCC6L ARHGAP29 WDR76 RP11-126O22.7 RP11-126O22.10 RUMY1 DLX3 IL31RA RP11-496I2.5 FIGNL1 TNNT1 NEU4 DEPDC1 CD109 TYMS TOX2
FSCN1 KCTD1 KNL1 CEP85 TCAM1P CDCA8 SARS2 HSF2BP PRIM2 AC090505.5 CNTROB SH2D5 MED15P5 CENPO GAS2L3 AFAP1L2 AKAP12 CHEK1 SUSD5 EIF4G2 HAPLN3 PGAM5 BNIP3P11 RPL29P23 MCM8
NETO2 ECT2 ECH1 AC008427.2 NCAPG2 EPDR1 WDR62 MERTK FANCI KIF11 RP11-686D22.3 EMD PTPN14 NEMP1 RP11-435F17.3 E2F1 ZNF215 NUP98 ZNF546 AC013461.1 CARS1 NIPA1 CA8 CCP110 CHRNA10
CYP26C1 TRIM28 RHPN2 NF2 SRSF2 CBL BUB3 RP11-243J16.8 ACTN4 ZIC2 SLFNL1 PUS1 NOC2L RP11-564D11.3 EFHD1 SNX18P7 NCAPH SBK3 GPIHBP1 POFUT1 RP11-126O22.6 EIF5A2 ZWILCH GEN1 GARIN2
EIF3EP1 RP11-145E5.5 PLK1 G6PD CENPA DNAJA3 RFLNB INPP5A HASPIN CDK1 PKMYT1 FAM43B RP11-126O22.5 SNX8 OSTM1 ARL6IP1 SMIM45 SLC25A22 SLC25A43 UBASH3B EIF4G1 KRR1 BFAR TEDC2 MREG
GRK1 KRT32 CDC7 MRTO4 HOXC8 CRIPTOP7 OIP5 DNAJC9 FKBP1A TRIM59 CENPVL3 ISOC2 ARHGAP19 ZNF787 POLA2 LRRC14B YBX2 GALNT7 RAD54L TWNK NSUN2 HELLS ESPL1 ZNF239 NEU3
